Organism: Mus musculus
Source: Alliance of Genome Resources disease annotations
Evidence codes: IEA electronic annotation

Associated genes (1):
- Kcnv2 (potassium channel, subfamily V, member 2): implicated via orthology, IEA based on KCNV2 (Hsa)

Disease: cone dystrophy with supernormal rod responses
A cone dystrophy that is characterized by onset in the first or second decade of life of very marked photophobia, myopia, reduced color vision along the red-green axis with relatively preserved tritan discrimination, and central scotomata with peripheral widespread sensitivity loss predominating in the superior visual field and that has material basis in homozygous or compound heterozygous mutation in the KCNV2 gene on chromosome 9p24.
Identifier: DOID:0081022
Synonyms: CDSRR; cone dystrophy with night blindness and supernormal rod responses, KCNV2-related; cone dystrophy with supernormal rod electroretinogram; KCNV2-related condition; KCNV2-RELATED DISORDERS; RCD3B
Parent terms: is a autosomal recessive disease; is a cone dystrophy
